# hsa-miR-20a-5p (part 2 of 3)

Organism: Homo sapiens
Source: DIANA-TarBase v9

Targets supported by HITS-CLIP, continued:
ZNF506, DAB2IP, ZNF574, TOX4, SMAD9, ZC3H6, FRA10AC1, PCDHA2, ENSG00000269590, EDEM2, ALPL, PDE10A, NACC1, YPEL3, ENSG00000283782, C9orf85, NOD1, BUB3, BCORL1, SHISA5, CTNNBIP1, DAPK1, ENSG00000261611, TCF7L2, TNIK,
TMEM87A, DOP1B, KCNS2, MTHFD1, ZHX3, EDN2, ZFP1, ZNF365, RUVBL1, ENSG00000285304, SON, TRIM25, FEN1, STX17, PRKCA, FBL, SSBP2, NMT2, DDB2, LHX9, FABP7, ITPRIPL2, ZFP28, MAEA, CLIP1,
SORCS1, DARS2, ZSCAN2, KCTD3, TMA7, ADAM11, CLCN4, CWC15, PLPPR4, FST, TNK2, HTATSF1, ABCC8, FLRT2, CXCL12, CTSF, SLC19A2, IFT46, PTGES3L-AARSD1, BDH2, CDKL5, CREBBP, HCFC1, VAC14, PIGY,
CSPP1, C8orf76, TMX4, ENSG00000272772, TSTD2, MAPK13, MFSD6, ARL4A, SPAG5, AVPR1A, CIPC, MARK2, ZC3H7B, DIABLO, TRIM39, HGSNAT, OXSR1, PLAAT3, SPTB, BACH2, UBR2, BEND6, FMNL2, COL6A2, BCL2L1,
PCNX2, FBH1, CDH8, DHTKD1, AP1M1, ABCD4, TRIM9, PIK3AP1, SNURF, RNF144A, PPIP5K2, HEATR5B, ENSG00000289720, OLIG1, RPL17, BIVM-ERCC5, BDP1, PDGFRB, TIMCC, UBE2F-SCLY, THYN1, DHRS12, VPS53, CSTF2, FJX1,
INO80B-WBP1, EXOSC6, DUSP9, PCDH18, ZNF724, GALNT17, ABCB7, SAAL1, SDCBP, SHROOM1, IGSF9B, SLC33A2, BMP5, CLK3, ZCCHC14, ULK2, JPH2, MTMR12, TMEM135, RNFT1, SLK, ZNF496, CDKL2, HS6ST3, SMG6,
CD9, PRDM15, RSL1D1, SYNJ2, TMEM108, TBCCD1, C8orf44-SGK3, MLC1, GPR3, DNAJB11, ZBTB9, AL590560.2, B9D2, HS3ST2, IDS, ARRDC1, FAXDC2, ZNF254, PLEKHM2, DEPDC1B, TAF11, SACK1H, MPDZ, MAPK14, LRRC8E,
CNTNAP1, TTC33, ARF3, PRPF39, FAM120B, DIS3L2, GON7, CRACDL, PIK3CG, MAGI1, TASL, GABRG1, ZDHHC2, SPON1, SPTSSB, SMAP1, FAM13B, SPRYD7, UNC13A, GFM1, MEX3A, KCNQ2, GNPAT, ANXA6, GAS1,
NLGN3, ZNF570, SMAD2, WDR70, CRBN, DDX39B, ATP6V1C1, EIF4ENIF1, TIAM1, EMP2, KCND2, TMEM200A, GSPT2, SIX4, MIA3, ABHD12B, TMEM109, COL24A1, CA11, NUDC, PRPF18, NAV2, CHURC1-FNTB, LRRC61, HINFP,
DNAJC18, C5orf34, GGCT, TGIF1, COL1A2, PRAF2, ENSG00000272617, SLC6A6, CIAPIN1, CEMIP, PREX1, SIDT1, ZNF436, SGCB, ASTN1, SHC4, RSC1A1, BOD1, RIMS1, NTN1, PDCD6-AHRR, NEFL, CALN1, CSK, MOV10,
TUBGCP5, CNTNAP4, SLC8A1, CCNH, CELSR1, DRP2, PSMD13, PRR3, ARL2BP, ZNF468, OST4, TRDMT1, PRKCI, ADGRL4, DLGAP1, PDGFRA, SECISBP2, CCDC184, DCTN3, STK26, MRC2, R3HCC1L, PCDHAC1, KLHDC9, CACNG8,
TTC39A, TRIM71, SSTR1, SIRT3, RGS7, APBB3, MEGF10, MMP16, ANGPTL1, TRIL, APOC4-APOC2, PTGER4, ZNF408, KDM4A, KLHL23, PTGES2, FZD4, ELL2, NEFM, ZFY, MYOM3, ARHGAP11A, INTS15, BAIAP3, SAXO6,
NEIL2, GTF2F1, SARNP, SDHB, ABCB9, ENSG00000251569, CEP128, TIFA, SNAPC3, RBM20, ENSG00000284989, C11orf96, ITPR3, MRPL30, GALC, GID8, DOT1L, EYA4, SLC30A4, ATP10A, RCN2, GPM6A, KNTC1, MPC2, TDP2,
SERPINB1, MSANTD3, ATP9B, CCNO, PLEKHJ1, POLG, ST6GALNAC3, INTS8, MYOM2, NME9, MATN2, PEX2, FAM47E-STBD1, SLC9A3, CFAP206, AP3M1, PGK2, NDUFA9, NEDD4, GDPD1, ARK2C, SMARCA5, CENPF, ARL6IP4, TANGO6,
ASH2L, PLEKHH1, PLEKHG3, CCN5, D2HGDH, KMT5C, RNF150, SERAC1, FBXW4, RHOG, TRIM44, POP4, ENSG00000287856, EOMES, KCNH7, NWD2, RAP1GDS1, CARMIL1, CC2D2A, APTX, EXO5, PRDM8, C1orf74, SPRY3, EI24,
RGPD3, RPS6KA2, PAG1, COX18, GBE1, TNFRSF17, FGFR1, RRAGA, MMRN1, AMFR, ACSL1, CAMLG, NLN, ENSG00000249773, TLCD4, CKMT1B, CMSS1, MELK, TTYH2, KCNC1, ZNF823, KIAA1755, NEMP2, AMIGO1, LCA5,
SH3GL3, GPRC5C, EMILIN2, CTNND2, CWF19L1, DLG2, NTRK3, GABRA5, VPS8, VPS37C, SPICE1, NUDCD2, TTLL5, XPC, FAU, SYNPO, NDNF, TAX1BP3, SRP54, EFHD2, PCDHGB2, HID1, DTX1, PSME4, LRRC59,
PNMA8A, SPRYD4, PHKA1, ENSG00000272305, THAP3, H1-0, CACNB1, CRP, PCYOX1L, SPHKAP, GRAMD2B, TBC1D32, PFKFB4, PCDHB14, BDNF, ENSG00000272916, NAP1L2, MOAP1, PRKAR2B, DHRS7, MAFF, ATF4, ATP1A2, PWP1, NAT16,
HDLBP, RASSF7, ENSG00000276087, ANXA1, GBA1, ZNF721, ZSWIM4, COMMD7, FOXL2, PDZRN3, DNAJC15, PPM1E, ATP8B4, ABHD3, CLN5, P3H1, SNX13, MAGED1, NKX6-1, OLFM1, PCDHGB4, NCAPH, KATNBL1, DDIT4, RNF20,
UBIAD1, PSMC1, VARS2, GPRASP1, IFT22, MMP3, OAZ2, MMP17, GALNT1, ADAMTSL1, CD200, XPO1, DDIT3, GNA14, ENSG00000285253, AKR1B1, BRIX1, ESRRG, SHANK1, DYRK4, NCAM2, ARHGAP26, FADS3, GABRG2, SLC66A1,
EML5, TTLL7, PARP12, NRROS, MMAB, RELCH, BCAS3, CEP290, PMEPA1, EFHD1, HAMP, RAB39A, ZMYM4, CPAP, RTF1, ENSG00000125695, WDR35, MARS2, MAPKBP1, ABCA10, TMEM243, MLH1, RRAGC, IGF2BP3, PPARGC1B,
EMC1, COPS6, BEND5, CTAGE8, GLIS2, ANKRD6, MAML1, SNRNP27, SLC25A38, VWF, KCNA3, RALY, CEP85L, ARAF, IDH3G, DTD1, GPSM2, IARS2, UNC5C, CLMP, ENSG00000271741, FAM162A, CYYR1, RCOR3, INHBB,
TLE1, SLITRK4, ATRNL1, NBR1, GLMN, UBA7, ZNF350, KCNV1, ST7L, IPPK, MPPED1, L3MBTL4, FCRLB, RAB11B, PDE7B, PSD3, KAT14, RGCC, GPR22, GMDS, ADGRF5, TMEM256-PLSCR3, SH3GL2, TCN2, LONRF2,
TIE1, TRIM24, CPNE6, IFRD1, ANKRD27, TENT2, UGT8, KIAA0319L, DDHD2, GAS2L3, CACNA1C, EPN1, ZNF304, CAPN3, ZSCAN25, YAF2, SSTR2, SMYD3, SMOC2, LACTB, DYSF, PARN, LTBP1, SPATA32, C1orf198,
TM4SF18, POLR3E, SCUBE1, FKBP15, SLC35A3, PDCD7, ACADSB, PGAM2, SERPINI1, NSFL1C, RBMXL1, RHOT1, VASN, SLC35A2, H2AJ, EPHA6, MYOM1, ZNF449, PRTN3, TTC39C, RRP1, WWC1, PDCD5, ZBED11, PAIP2B,
MPHOSPH9, EPS8, VPS18, NELL2, SEZ6L, CMYA5, KSR2, ABCA5, ARPC3, SLC25A32, EMC8, MINDY2, CEP70, FBXO48, RAB11FIP2, BRD1, C11orf68, STAT4, SEC13, PIGP, COL6A6, MIS18BP1, PPP2CB, SLC9C2, UBE2I,
CADPS2, ENSG00000254692, ENPP2, ENOPH1, TIMM50, PALMD, TVP23C-CDRT4, RHOB, PPME1, RPGR, CA8, ADCY2, FBXO5, IMPG2, FAM3C, DESI1, DGLUCY, C14orf132, ZNF211, SCRN3, ENSG00000285708, KDM5D, ENSG00000286185, RPS6KA1, COPB2,
KLC2, KAZN, RGMA, EPB41L2, UBE4B, MYLK2, EVA1C, TLN2, AKAP1, CYP26B1, WDR91, MN1, PRICKLE3, LINGO2, MRPL1, TRIM54, HTT, ENSG00000285953, SPIN4, TRAPPC4, FLAD1, RIMKLA, UCKL1, PCDHA1, PMP2,
SPECC1, CENPL, PTPN18, TCEAL9, ZNF587, ATP12A, DLAT, ALKBH5, SVOP, SLC35E2B, KIF14, CFAP36, ZDHHC8, SELENOP, GAD2, BAZ2B, PCDHA13, CARHSP1, LGI1, CNPY2, FRMPD1, DSG2, KIF21A, PCDH17, LPAR4,
LRP1, TRIM36, TGS1, PLSCR3, RAB6B, RAB3GAP1, FRRS1L, FRZB, NOL8, ELAPOR2, NHSL2, CAVIN2, ISCA1, GLIPR1, GPR146, DOCK6, PHAX, FGD6, TMEM144, NSMCE3, GALNT6, ETFDH, SMARCA4, YPEL1, ALPK3,
ABCC5, RCAN2, SERTAD3, PLCL1, FAM78B, LYPLA1, ATP1B3, TLCD3B, ZNF141, CSMD3, PTPRZ1, SDK2, TRIM33, GPR161, ENSG00000267059, COG6, RANGRF, SEPTIN6, FANCA, TBC1D7, UBE2QL1, CDK16, PPP1R8, ENSG00000288684, KALRN,
RANBP9, CA10, TXNRD1, PCP4L1, RBM14, TOP3A, MUC3A, GTF2H5, ZCCHC17, TMEM50B, NPTN, CRTAP, SYTL5, FOXP4, SMPD1, HTRA1, DNAL1, THAP12, TYW1, UBTD2, BCAS1, CADM2, EMC4, L2HGDH, GTF2H4,
TFCP2, PREPL, NOS1, LSM14A, RWDD4, MESP1, FMN1, GAS7, ZNF234, FXR1, TRPM6, MAPT, RPAP2, POGLUT1, ZNF786, TRIM63, NEK10, TSHZ1, SPAG16, SYS1-DBNDD2, PRP4K, CPT1A, ZNF710, CLVS2, SEMA6D,
GABBR2, TRAPPC2, SLC10A7, LRRN2, BPGM, EPHA5, IPCEF1, ATF5, DSG1, P2RY13, CHL1, AIG1, KCNN3, SPACA9, UTP14C, TPT1, PLXDC2, SEPTIN4, CCDC174, SNX18, LZTS3, DDX23, PSD2, NDUFAF3, SALL2,
RHBDD1, HEBP1, PAQR8, SLC38A11, FAM50B, SDC2, STK35, CNTN4, AR, ENSG00000256349, TAF4B, UTP25, SLC44A3, UNC13C, PATJ, SPATS2, SEC24A, DMXL2, PTGR2, CAB39L, SPG11, SLC7A7, RTL10, USP11, TBPL1,
CA12, SAT1, PRSS22, RARS1, ALDH7A1, ZC3HAV1, PRKG1, TCEAL4, NEUROG2, GEN1, ENSG00000284057, SLC49A4, SCRT1, CHP1, TRIM2, ZBTB1, ENC1, RDH14, THSD7A, NXT2, PEX19, COPG2, SLC15A2, SCAP, TMEM87B,
RBM6, RNF14, TM2D3, VXN, PPIL4, IGLON5, SF3B3, HACL2, ANGPTL2, NCOA4, SNF8, SERTAD4, EXOC6, JPT2, ASB9, SENP2, MRPS27, VMAC, MARK3, ENSG00000285542, DOP1A, SFXN3, ENSG00000258064, MIEF1, FGFRL1,
BAG3, AKAP6, PHF21A, HACD4, TVP23A, ZBTB2, YIPF4, ERMN, CES4A, TUG1, CDC14A, NR6A1, FBXO3, SAP130, HELLS, ZNF146, ALDH3B2, ANKS1B, LRRC49, SYTL4, LHX2, MAPK4, ZNF623, DNHD1, RASL11A,
STK38L, RNF141, ZNF831, PLPP4, THOC1, KBTBD11-OT1, STXBP6, SRCIN1, ARFGAP3, WNT7A, PSPC1, CORIN, NSG1, VPS45, CABLES2, RNF114, PCGF1, RASGEF1B, LOC122539214, MON2, AKAP8L, MTCH2, ST6GAL1, CARS1, ZNF140,
DOCK9, ENSG00000285791, XPOT, KCNJ8, TMX2-CTNND1, ENSG00000285444, ERFL, DUSP7, KIF18B, PIGBOS1, TNKS, EHMT1, CACNG3, CEP135, ZNF17, MBOAT7, DNAJC2, PHF21B, RAB9B, ADAM32, EIF3J, AEBP1, RBBP9, PNMA2, DOCK3,
PIGQ, CDK5RAP2, B3GAT1, CD24, IMPACT, PIP5KL1, EFCAB7, CDK2AP1, ILF2, TOMM40L, MCF2, GFRA1, OSTF1, FDFT1, HMGXB3, CNTNAP2, SPRYD3, PHF13, CSTB, THAP7, TACSTD2, LDAF1, PPP1R11, SRPRA, PCDHA12,
CCNJ, KLHL1, NSA2, ENSG00000259171, EIF3A, RANBP3L, APH1B, C1orf21, DBN1, H2AC16, TSR2, SH3RF3, DLG1, NKAIN2, VRK1, ADAM12, TTN, TRIB2, SLC16A2, PRIM1, NUDT13, CAMK2D, SLC25A16, RASGRF1, ENSG00000288564,
ETFRF1, PIK3IP1, MTHFSD, ZNF385D, SREK1, HNRNPM, TMEM106A, ZDHHC23, HELQ, GYPC, CD99L2, RNF180, ENSG00000288698, MINPP1, LOC112694756, FOXA2, TOGARAM1, EXOC4, MYBL2, TRAF3IP2, TBL1XR1, PMAIP1, PEDS1-UBE2V1, TP53I3, ESPN,
C5orf22, GOLGA2, ACOT7, PCDHGC3, ITCH, TC2N, CDH26, MARCHF3, MACROD1, PTGES, IGFBP5, ATP2C1, NLGN4X, FZD8, ASRGL1, KIF1B, JAK2, FGFBP3, MYH6, SF3B1, RHEBL1, LRFN5, UNC93B1, UBLCP1, LIMK2,
AJAP1, RTN1, ATP8B1, NUS1, TP53BP1, KIF20B, PCDHA3, LAMA2, DGCR2, PCDHGA1, CYP7B1, LINGO3, MED20, FRAT2, CDC16, KCNA4, MAN2B2, TRHDE, RAB29, EFEMP1, HSF2, ENSG00000267699, HLTF, LIX1L, CLPB,
PEX26, INMT-MINDY4, SH3BP5, LRP1B, FARS2, UBE3B, RRAS, USP35, GFOD1, CCNC, FGFR2, NFASC, PTPRC, MAGI3, PCOLCE, LGR5, DDX55, BYSL, ENSG00000256500, DHRS7B, CORO1B, POC1A, DUT, UQCRB, NADSYN1,
GPD1L, GRIN2B, ZC3H18, BHLHE22, NCOA5, HIRIP3, RNF40, HNRNPA1, ENSG00000213204, FAABTP, PDE6B, SLC7A1, FYTTD1, RTRAF, PTPN13, PSMD5, TMEM43, SPTBN2, USP20, MAMDC2, SLC25A26, ERCC6L, SUGP1, ITIH3, TCEAL8,
NDUFS1, NAP1L3, LMF2, TPBGL, SCML1, DDX60L, ODF2, ROMO1, CYP4X1, C3, HPSE, VAT1L, BZW2, DYNC1I1, C3orf80, CD2AP, RPS5, PAN3, ECPAS, HOMEZ, NDUFA1, RPGRIP1L, GALNT9, RXRA, TINAGL1,
CHEK2, PGM1, EYA3, JMJD4, ORC5, SNX21, SERTAD1, MAP7D3, AKR7A2, LY6H, MROH7-TTC4, CAPNS1, P4HTM, INO80, MRPS23, DOC2B, CUL4B, RMP24, ZNRF1, ZFAND3, ERV3-1, ZNF596, RCC2, SMIM10L3, CDC42BPB,
GSAP, CDH12, RBM23, TBC1D22B, ANK2, CELF5, TPM3, FBXO9, ABCC10, LEPR, PDE1A, WFS1, MAPK10, SMIM15, RBM14-RBM4, EIF5A2, FKBP3, FBLN7, TCEAL7, TBC1D12, TNNT2, WSB2, ADGRF1, B4GALT2, AMOT,
GART, CAT, LRRN3, TMTC3, KCND3, TMX1, SHROOM2, ZNF197, TMEM273, VWA2, PDIA5, B4GALT4, MEX3C, VIP, TMEM35B, IRX2, RPH3AL, PTPRK, LRRC28, SLC25A20, ENSG00000283761, RNF181, PTPRO, SLC46A1, MBOAT1,
AHRR, ENPP1, MRPL35, CXCR4, RNF144B, KLHL5, MYZAP, SLC16A12, DYM, DNAJB2, C6orf89, AP1B1, KMT5A, NHERF1, ZC3H7A, NCKAP5, CLSTN3, RELN, RIC3, PRR5-ARHGAP8, CBLN4, DBI, WDR46, TFDP2, FCGBP,
WNK3, SHC3, PLPPR1, ARL2, HFE, POLR2D, GALNT16, CNNM2, TPP1, MARK1, MAL2, LPCAT2, KIAA0753, ZBTB22, ZNF25, ABLIM1, PACS2, TMEM47, MCM3AP, ENSG00000267022, SSBP1, ORMDL1, ACAN, PCM1, GNAS,
RFXAP, MED29, PPFIBP2, SLC25A37, SUGP2, NECAB1, NR1H2, CPED1, FAT3, HS3ST4, UNC5D, PLP1, TSLIG3B, QSER1, B4GALT1, ZNHIT6, UACA, AP5B1, STARD8, NUDT10, ACO1, PTGFR, PTP4A2, ATMIN, SRFBP1,
DPP3, BMERB1, HHATL, CEP192, RCSD1, ENSG00000257390, KYAT1, SEMA4A, DDX1, PPP3CC, GLDN, PLXNB1, VARS1, FMO4, ANK3, METTL3, C3orf70, CGGBP1, ZNF784, SUPT4H1, GREB1, PSMA5, BORCS5, AARSD1, EPB41L3,
ECI2, ODF2L, CYP4V2, SPOCK3, USP47, PARP8, PGBD5, VAPA, DERPC, FASN, FAM161B, LSM7, KIF20A, HS3ST1, STON2, CEP78, SLC46A3, ARHGEF25, ZDHHC1, ACVR1C, SCFD2, SPAST, ANKRD44, GRIA2, MGAT4B,
KIAA1217, VANGL2, EPS15, TMLHE, ELAPOR1, NCAN, ADAMTS4, MTCL1, PRMT2IP, PRPF3, COG7, EPC1, CABIN1, GRM2, PRTG, ENSG00000288637, SERPINB9, DNPH1, MLLT10, ENSG00000124593, SEC24B, ME3, SULF1, AGAP3, SKP1,
ENKUR, TOR1B, UCHL5, SMARCD2, PIAS1, IGHMBP2, USP4, CUL5, COX7B, ENSG00000173366, HTD2, PITPNC1, BLTP1, PSAP, RINT1, COASY, TMT1A, GTF2H1, SCN3A, SEMA4C, RNF115, MTMR7, ABHD10, ENSG00000284292, A2M,
PRELP, TRERF1, PWWP3B, ICE2, PPP1R2B, PORCN, TMEM265, HEATR3, PSMC6, TRIM27, DGKI, CRNKL1, SMAD7, ETNK1, TESK1, RYR2, PTPRE, TRA2A, PRKG2, TTR, ARHGEF28, TNFRSF1B, TCP11L1, SPATA6, CCSER1,
STK25, RALA, HMGCLL1, DLX5, GRM5, SRSF8, EFNB1, NCOA6, LRRC36, RASGRP1, ENSG00000257921, PTCHD1, EXOC3, PPM1K, ZNF441, CHTOP, ARHGAP10, KDM7A, CHKA, ABCA3, EMP1, CLCN6, FGG, CUBN, UBE3D,
DDX52, TLR9, NOL10, COQ10B, VTI1A, SF3A3, ARAP3, STUB1, C1QL2, TPPP3, KIFAP3, HOXB13, CABYR, SPOUT1, ALB, ZNF282, ME1, CHTF8, PCDH1, STS, PRXL2A, ADARB2, SLC2A1, E2F6, ACVR1,
SENP8, CD2, PCMT1, MYO7A, FANCM, YES1, NLGN1, ACAD8, URB2, AP5M1, BABAM2, TBL1X, SLC2A4, SPG7, DHRSX, SCPEP1, GABARAPL2, ENSG00000263809, NCK1, ENSG00000267228, CACNA1B, TIAM2, NIM1K, ERBB4, HLA-E,
UBA1, ZMYM1, PSEN1, KIF13A, ACSS2, ABHD18, WRNIP1, PCDHB4, CTXN3, NOTCH2NLC

Targets supported by HITS-CLIP, Luciferase Reporter Assay (3):
PPARG, KIT, RGS5

Targets supported by HITS-CLIP, Luciferase Reporter Assay, Microarrays, PAR-CLIP, Western Blot, qPCR (1):
CDKN1A

Targets supported by HITS-CLIP, Luciferase Reporter Assay, PAR-CLIP (13):
ADAR APP BMPR2 CCND2 CRIM1 DNMT1 ETV1 IRF2 MAP3K12 MEF2D PTEN RBL1 STAT3

Targets supported by HITS-CLIP, Luciferase Reporter Assay, PAR-CLIP, Western Blot, qPCR (1):
TP53INP1

Targets supported by HITS-CLIP, Luciferase Reporter Assay, PAR-CLIP, qCLASH (6):
PURA, TGFBR2, SIRPA, WEE1, VEGFA, BAMBI

Targets supported by HITS-CLIP, Luciferase Reporter Assay, Western Blot, qPCR (1):
TIMP2

Targets supported by HITS-CLIP, Luciferase Reporter Assay, qPCR (1):
LAMA3

Targets supported by HITS-CLIP, Microarrays (125):
KLHL4 CIP2A COMMD10 DKK1 MAP1B KRCC1 SNX33 RECQL SMYD4 RIMKLB POMK NDRG3 SLC35D4 TMEM231 ZDHHC14 SLC29A1 POLR2E ADAMTS6 ENO1 JAG1 LPXN SREK1IP1 C1S NCR3LG1 PCDHA10
KLF7 RPE ITGA7 SOX9 KDM1B MRPS12 SLC25A39 SCOC FLII MYC FASTKD1 TAS2R3 TRIM23 AP1AR CYP2S1 EDEM3 SKA2 MED31 TRAFD1 PLEC DAGLB ID3 TGM1 PIAS3 GPX3
TSPAN13 CRABP2 TNFRSF11B KCTD5 FANCI PSMC3 AMOTL2 PLTP FAM111B GEM TTYH3 ESCO2 CDK5R1 KLF8 LMAN2L OLFML2A ACTB ANP32A KLHDC1 ATP8A2 TMEM154 BRIP1 ELOVL7 NTN4 COL4A1
EGR3 FIG4 P2RX4 MAP7D2 SMC2 SAMD9 STC1 H2BC14 IFFO2 TMEFF2 ATL1 UBASH3B GLYR1 DNAJC14 PRKCD MAOB MPC1 CHI3L1 GFM2 GABRA2 FAM174A MTM1 NAMPT ZNF706 SULF2
CDC6 ZSCAN29 DEPTOR ANKMY2 ARPC1A ADAMTS1 H2BC5 SPRY1 CACUL1 PLEKHA6 ACLY EXO1 EPHX2 RP2 SLC41A2 ARHGDIA RAD51AP1 PTGS2 ZNF862 CENPI DCN CCDC80 TRMT13 AKTIP AOX1

Targets supported by HITS-CLIP, Microarrays, PAR-CLIP (93):
ANP32E, ARHGAP29, ATP6V1A, BARD1, BAX, BTN3A1, BTN3A3, CALU, CAPRIN2, CCNE2, CKAP5, CLDND1, CLOCK, COL4A2, CREBL2, CRIP2, CROT, CXCL8, CYP2U1, DCUN1D3, DNA2, DPH5, DTL, ECT2, FHL1,
G2E3, GALNT3, GID4, GNG12, GPRC5A, GTF2E1, HERC4, HIPK1, HMGA1, HSP90AB1, IFI44L, IFIT1, KATNAL1, KCTD13, KYNU, LAPTM4B, LDLR, LRATD2, MAP3K7, MED6, MEST, MSH2, MSH6, NARS2, NDUFB5,
NKIRAS1, NRBF2, OTUD1, P4HB, PAFAH2, PCBP1, PEG10, PICALM, PLAU, PLEKHM1, PLS1, POLR3G, PRKDC, PTPN4, RAPGEFL1, RHOA, SBNO2, SESN3, SLC16A6, SLC2A3, SLC7A11, SMIM14, SPATS2L, SS18, TASP1,
TFDP1, TMED2, TMEM14A, TMEM267, TPX2, TRAPPC14, TRRAP, TRUB1, UBE2M, VDAC1, WDHD1, WDR47, XRN2, YWHAZ, ZBED8, ZBTB41, ZMPSTE24, ZNFX1

Targets supported by HITS-CLIP, Microarrays, PAR-CLIP, qCLASH (13):
MOB1A SCD NABP1 DIAPH3 EPHA4 CYBRD1 RRAS2 PIP4K2A ADAM9 POLQ ANLN ITGA4 ACER2

Targets supported by HITS-CLIP, Microarrays, Western Blot, qPCR (1):
TIMP3

Targets supported by HITS-CLIP, Microarrays, qCLASH (9):
- MMD (monocyte to macrophage differentiation associated)
- HCCS (holocytochrome c synthase)
- DDX18 (DEAD-box helicase 18)
- H4C14 (H4 clustered histone 14)
- REEP4 (receptor accessory protein 4)
- CHORDC1 (cysteine and histidine rich domain containing 1)
- SAMD4A (sterile alpha motif domain containing 4A)
- ERLIN1 (ER lipid raft associated 1)
- FKBP1A (FKBP prolyl isomerase 1A)

Targets supported by HITS-CLIP, PAR-CLIP (2546):
SMAD1, WBP2, SOS1, ERGIC3, SCN5A, MSMO1, RORC, ZNF692, CTDSPL, TMEM138, NBAS, TGOLN2, STAU1, MTF2, ARHGEF18, RORB, SLC36A4, ZNF426, MSI2, ABI2, C2CD5, PCCB, TAOK3, ELK4, NUBP1,
MDM4, MMP14, KRT8, ATR, CEP350, TAOK1, FAM217B, SPART, RPS3, SRGAP2, NEMF, SLC25A6, TM9SF3, TMEM209, CDC5L, GPBP1, SHANK2, ASH1L, PDGFB, MADD, CYP1B1, MBD6, FOXO1, SC5D, TRIP10,
BFAR, FBN1, EID2B, TRIM26, MAN2A2, SMG7, TICRR, COL6A1, LAMB3, CYTH3, NEK6, SLC26A6, SHROOM3, SH3PXD2A, TRIP12, USPL1, SH3BP4, AP3S2, CCDC137, TGFB2, TTC9, CRKL, ZHX1, TIMM23B, FOXP1,
UNC5B, PRKD3, DERL2, ZNF611, KLHL36, SACS, POLE, CFH, AKAP9, CCNY, STK17A, MACF1, LRRC1, ZNF326, ANP32B, SLC67A2, PLEKHA8, PIKFYVE, RIC8B, HIPK3, HINT3, IL17RD, ZMYM6, UNKL, ERH,
PPP1R9B, SIK3, IVNS1ABP, CDK12, DNAJC13, POLR1E, LAMP3, MPZL1, HBP1, IFRD2, MRPS30, SMOC1, SOCS1, HNRNPA2B1, ATL2, ARHGEF3, AARS1, PPP1CB, ALDH3A2, PCSK7, ZFHX3, TBC1D15, NSDHL, TFE3, MAPRE3,
MON1B, DNAJC16, THEM4, DNAJB6, TMEM248, ACSL4, SGK3, TPM4, RSF1, HIVEP2, ARHGAP35, ZC3HAV1L, MYB, PHLPP2, BCL6, PPP1R10, PTPRU, RANBP2, CCPG1, UBXN4, SEC23A, MTMR3, SIK2, HS3ST5, TRAK2,
PALM2AKAP2, AJUBA, TXLNG, ZNF26, SLC71A1, NFATC3, HMCES, FASTKD5, RNF217, NIN, CDK13, MAP4K2, CHUK, USP42, CCP110, TLE4, FAM222B, SLC4A2, ZBTB24, NUP205, TTC14, USP9X, UCHL1, SLIRP, PRKAR1A,
TTC17, DECR2, HEXIM1, NUP107, BTBD3, SCRN2, ZHX2, BROX, HP1BP3, DHX16, TBC1D14, TAB2, SLC26A2, RHOC, TBX15, TMEM200C, RWDD1, CPNE3, MME, PRR11, POLR2B, PGM2L1, WDFY1, PURB, PDK3,
GUCY1A1, SPRING1, LOC128125822, MED12L, SRC, SPAG9, RCCD1, MANBA, NPAS2, TMEM18, ERC2, NRAS, SLMAP, PPTC7, BRWD3, IKZF5, PPM1L, MFAP3L, TJAP1, ATP10D, MLH3, ADAM10, TAF1, PLOD2, NET1,
SEMA4G, HDAC3, ARL6IP5, ABHD14B, BNIP3, NAPB, RSRP1, RPL13, STRAP, MRPL42, ZNF597, NEK9, TUT7, ZMIZ1, MSL2, ENTPD7, RBM15B, DENND5B, ME2, FHIP2B, MICA, NPM1, PAPOLG, MVB12B, IKBKB,
SLC25A3, WIPF1, ANKRD17, YWHAB, RTN4RL2, KANSL1, RAB5B, NCLN, TNRC6B, RFK, HSPA4L, AHSA1, ADCY3, PPP6R1, TAF3, GTF2A1, H6PD, MYCN, KLHL14, DNAJB14, FNBP1L, FARP1, CEBPZ, PLOD1, SLC25A5,
MTCL3, CSTF2T, TFRC, WDR1, LYPD6, MYT1L, TLK1, MET, TGM2, CPSF1, PPP4R1, ESR1, HPS5, CYB5A, NCK2, SASH1, NR2C2AP, HSPD1, DSEL, FLRT3, CCDC82, TBCD, GOLT1B, DOCK10, PTPN11,
LIN7C, EXOC8, CD2BP2, CTTNBP2, YTHDF3, WASF3, KLHL9, MAPK7, NUP160, FADS2, AKAP13, RPS6KA3, FKBP10, DYNLL2, TET2, TPBG, TATDN1, UBE2B, TMEM158, SPTLC1, NUP153, NUP98, SUB1, AMBRA1, PTPN14,
DCP1A, VAMP7, DBT, MDN1, KIF5C, FOXA1, KMT2A, MBNL3, KRAS, UCK2, SLC6A8, FBLIM1, NIPBL, DUSP18, PHLDB2, RABGAP1L, ARMC8, CCNI, IRGQ, SOX7, AMIGO2, SLC23A2, GJC1, ILRUN, CCAR2,
EEF2K, DENND11, NFE2L1, KIAA1549, RORA, SLC1A2, POP1, LRRN1, ADNP, EIF4B, GPATCH8, MTFR2, RBM12, ADNP2, EHD3, JUNB, HLCS, CILK1, TOP2A, DCK, GOT2, FBXO11, ATP6V1E1, THAP6, RAI1,
LDLRAD3, LCMT1, SLC9A6, UBA3, ZFX, NF1, RER1, TXNDC15, PCDH7, USP15, CENPU, KHDC4, IRX3, SPTBN1, RXRB, ITPRID2, HERC5, KARS1, PLD2, AP3S1, KBTBD6, FAM114A1, NTRK2, CPD, E2F7,
ZFP36L1, ASXL2, GNA13, SLAIN2, USP24, ZYG11B, IPO7, ZKSCAN8, USP9Y, MAPK1IP1L, DHX9, ZBTB38, ATXN1L, TSC22D2, CSNK2A1, LRIG1, JAZF1, ATP2B4, CNOT12, DDR1, VPS13C, CDKN2C, RPL14, KLHL7, ATXN7L3,
TMEM131L, KPNA5, POPDC1, CAMK4, SCML2, SCCPDH, AGO3, CD44, NRBP1, INO80D, SCAF11, HS2ST1, UBE2Q2, VMA12, KLF3, REPIN1, KLF12, ENSG00000241489, LEMD3, TMEM156, PBDC1, NSD3, HERC1, SEPTIN11, ARL4C,
ADAM17, CEMIP2, NAP1L1, DAAM2, SP1, AP3B1, GBP2, SBNO1, PTGFRN, CELF1, EPG5, PRNP, SUDS3, SNAI2, CLSPN, VPS13A, RPL18A, AJM1, BTBD7, MAP4K4, UBE2J1, PWWP2A, KLHL24, KMT2B, TRPC1,
ANKRA2, KTN1, PLEKHA3, FBRS, SLC61A1, ZNF280B, ZNF680, PPP2CA, SLC2A4RG, ARHGAP23, PELO, HYOU1, THEMIS2, CDIP1, TAF6, PLS3, NDUFS4, CIC, EYA1, ESRP1, PLEKHF2, DMAC2, PTPRD, EP400, FOXP2,
RRM2B, SHLD3, AGO1, ENSG00000270299, RASGRF2, COLGALT1, IQGAP1, WIZ, TTC19, PPP2R1A, TSKU, PCYT1A, ADIPOR1, ARHGEF6, ATP7A, RAP2C, MTHFD2, PHF2, MED13, PRICKLE2, HECTD2, SYT1, RPS6KA6, MAPK6, VMA21,
YPEL2, SPRY4, TAF8, NFIL3, LTA4H, CREBRF, NCAPG2, MED7, GPT2, DPYSL5, SLC44A5, IL6ST, FYCO1, NLGN4Y, FKTN, PLA2G4A, IGF1R, CHD4, TUBGCP4, PDS5B, SEC61A1, PSME3, TOPBP1, DISP2, RIMBP2,
TDG, OTUD3, FAM120A, RFX3, RGP1, CLPX, INSIG1, GRN, TMED9, HERPUD1, ADGRL2, HNRNPR, VPS54, BAHCC1, PYCR2, DNAJC6, PHF12, ZNF207, CDK6, OSGIN2, CDCA4, ARF6, ANKFY1, AGPAT3, FAM228B,
SOCS4, AKAP5, NR2C1, SRSF6, INPP5F, PTOV1, UPF1, ERG28, ABHD13, NPLOC4, NPTX1, PTPN1, JADE1, ANKRD50, ATG2B, ZNF543, TAF4, FLOT2, APBB2, CCND3, PITHD1, C6orf62, LIN7B, URM1, TMED4,
ZBTB20, TGFBRAP1, FBXO41, ORMDL3, CHPT1, CNDP2, AFG3L2, WDR20, SLC38A1, KIRREL1, OIP5, LGALS3, DNMT3A, JARID2, RPS27A, KAT2B, ARHGEF7, ASB3, TAGAP, SLC31A1, YAP1, SLF2, F2R, ATP8A1, ISG20L2,
CEP43, NCAPD2, VPS11, UBE2E1, ABL2, L3MBTL3, SYT4, ABR, HNRNPA0, ZNF317, KRR1, SPAG7, CYCS, CISD2, FNDC3B, MIDEAS, HSPA4, ALG2, ARL8A, SERP1, BTAF1, PKMYT1, HSDL1, RASEF, MBD2,
RPL12, FCHSD2, NFX1, MPHOSPH8, PYURF, ZNF275, PTK2, C18orf32, ZBTB44, ACTL6A, WBP1, GLI2, SEMA4F, SLC44A2, CXADR, LCLAT1, JPH1, SLC35B2, TCP1, HBEGF, ANKRD12, SKIDA1, MTRR, RGS2, PSMB4,
KPNA3, PTPN3, PPP6R3, TFPI, TMEM127, LRRC57, TSPAN12, DDX46, E2F5, FAM8A1, PTAR1, BCAR3, OGFOD1, ZBTB33, RB1CC1, KANK1, UFM1, TNFAIP1, OTUD7B, USP25, NUMB, NOP58, ZUP1, TTC3, MYNN,
ZPR1, DDX39A, ACOX1, PLSCR4, CDC42SE1, RLIM, PABPC4L, ZNF264, STARD4, TSPYL1, BTG1, PBX3, ACP1, BCOR, CTSS, SIRT7, ERBB3, ATP6V1F, MIOS, DCTN4, TMEM208, ZRANB2, ASB6, FRYL, MYO19,
IPO5, HSPH1, UBE2Z, ATP2B1, ROGDI, VASP, NSL1, CDK2, SLF1, ATG101, SQLE, ACSL3, BTG3, MAP2K3, AKT3, GRHL2, CCT4, KITLG, WWTR1, KCNJ2, EIF2AK3, TOP2B, MED28, C3orf18, VHL,
CRYBG1, GXYLT1, NIPSNAP2, ZBTB43, PIP4K2C, RABGAP1, NAPEPLD, RAB5A, ELFN2, KLHL11, C18orf54, USP3, TMEM147, TACC1, SAV1, C19orf12, LCOR, TFPI2, TXN, SYT16, CAST, TIMM22, HNRNPAB, TOMM6, RETREG3,
OCIAD2, IGF2BP1, GON4L, PACS1, CAPZA1, MAPK8, TUFM, SETD3, CDCA2, DDX56, INAFM2, PVR, CAMTA2, DLGAP5, AHI1, BKGD, ACTR3, ELMOD2, CTSZ, POLR3A, FNBP1, GNAI3, CTHRC1, HMGB1, CCNB2,
XPO7, ABHD2, CTCF, KLHL20, ETS1, MAT2A, NARS1, ATXN7L1, MEF2C, RFWD3, PRRG1, ATAD1, SLC2A13, ID1, OSBPL8, FBRSL1, BRAP, IRF4, BRCA1, EPC2, BRWD1, CHD9, TYMS, GNB4, SPTY2D1,
SYAP1, ATP9A, ADD1, MID1, ABCE1, SEC23IP, PIK3R3, PIGM, CD200R1, CASK, CKAP2L, SGMS1, PPP6R2, BRD7, ANKRD13D, FECH, GPD2, CD47, SEC22C, CENPQ, DNAJC28, RAB30, PHF3, ZBTB18, PPP1R2,
ZNF678, TM4SF1, SPPL2A, NUDT4, NT5C2, FZD1, DOCK5, BORA, FREM3, NXF1, SART3, NUP93, PAPOLA, NUDT3, WTAP, SLC41A1, ANXA7, NELFE, CDK4, CELSR2, BAG2, FAF1, TENT5C, HMBOX1, CUL3,
MRPS5, NUSAP1, B4GALNT1, SLBP, CDC73, CREB3L2, CBX1, DEK, ZNF512B, TMEM242, PNPLA6, PBXIP1, GINM1, NF2, RNF216, DYRK1A, CPSF6, CDK17, EIF3F, BAHD1, GPRC5B, RTCA, MAN2B1, GNPDA2, CLN8,
CS, FRMD6, NUP133, ZNF484, USP53, FCMR, B4GALT5, TNPO3, XPO6, RBM26, FBXO22, USP13, PNN, ARID5B, SRI, TPD52L2, RBAK, ARF1, CMTM6, ZBTB5, CAPN7, FBXL4, KIAA1586, MLLT6, SMARCD3,
ZNF202, ZNF428, WDR33, HUWE1, TTF1, DARS1, GOLGA7, DDX24, RALBP1, PODXL, SLC16A7, GDF11, C21orf91, CASD1, C2orf15, TMTC1, RNASEH2A, CDKN2AIP, UBAP2, IP6K1, OSTM1, PALLD, MIER1, SENP5, RSBN1,
ADARB1, RIF1, VNN2, CFAP97, MFN2, EZH2, GGA3, SCAPER, PRRC1, GPR176, TKT, PIK3C3, PRMT3, NDRG1, ENPP5, PNISR, YPEL5, TAOK2, RNF2, RASSF5, LUZP1, CHST15, CCAR1, ADH5, ARL8B,
PHIP, ZNF503, CDC42SE2, KCNH5, MTMR9, ORC6, PSMD7, ATF2, TASOR, TRPM7, SP2, NCBP1, MYH9, FEZ2, TYK2, RNF214, CTNNB1, GCNT4, TMEM237, TBC1D30, SNRNP200, DPAGT1, MPHOSPH10, LEF1, PRSS8,
REEP5, RNF41, ZNF592, FITM2, SNRNP48, RRP15, BRK1, VEZF1, PCNX3, BRI3BP, COX10, CAPZB, FOXN2, NPAT, PSMG2, KIF24, LIN52, RBM3, MKI67, DHX15, DAP, CSRNP3, SLC24A2, HARS1, CAPN2,
TCF7L1, SLC35E3, ADSS2, PXK, TMEM145, PSMD14, DDI2, CMTR1, SRSF1, RNF4, TCERG1, IGF2BP2, PHF1, USP34, AP4E1, PGAP1, MOSPD2, SCAF8, CCNG1, ZDHHC17, SSBP3, ANKRD46, GYS1, PFKFB3, KRABD2,
PRDM6, GCN1, RC3H1, PPP4R3B, PRPF38B, KLHL8, LLGL2, NUP50, MAN1A2, TBK1, COA5, HEG1, DENND4C, ZBED6, RNMT, MEN1, ADM, SAMTOR, HMOX2, KBTBD8, STK3, RBM4, ZZZ3, GPATCH2L, FAM169A,
ESYT2, PARS2, XPNPEP1, HYAL3, KDM4C, MYO9A, CNOT6, RAP1B, ST6GALNAC6, PCDHA9, COPS7A, OSBPL10, C7orf25, FASTKD4, PTPRF, ZNF281, LSM8, NRP2, SIDT2, PRKCZ, NSMAF, EMG1, RALYL, FBXO30, ZMYM3,
CNOT1, WIPI2, GABPB1, WARS1, MTMR2, FBXO21, HNRNPUL1, IFNAR2, STARD3NL, GOLPH3, TOPORS, RPS6, SORL1, LIMA1, MIER3, TUT4, VEZT, S100PBP, EPB41, PUM2, RPS6KB1, ARPC4, ZNF362, FANCD2, ZNF384,
AP3D1, VAMP4, ST8SIA4, CHRAC1, TNFRSF1A, MAD2L1BP, BCL2L2, OGT, TNPO1, PLAGL2, AGAP1, MAPK8IP2, PTPRJ, BMAL2, KIAA2013, KBTBD3, UBE2K, PABPC1, PHACTR4, PLAA, FHIP2A, ANKRD29, KLF11, VPS13D, TENT4A,
CFAP68, DPY19L4, MAP2K1, NLGN2, ACIN1, OSBPL5, YME1L1, ESPL1, CAMK1, SEMA6A, JAK1, RECK, PDE8A, KANSL1L, GAREM1, PTGR3, SLC5A3, NUP35, SCARB2, PEX5L, BECN1, ANXA9, MGAT1, POLE3, GOPC,
G3BP2, LYRM1, ERGIC2, CTDSPL2, DUSP4, DEGS1, SFXN2, C1QBP, MCC, PER1, RPA2, PLCH1, DCP2, AVL9, IFNAR1, AUTS2, AK3, ANO8, RIN2, GDA, DDX3X, BMP2, CHRM2, LDB1, ZNF138,
CCDC134, REL, CLINT1, GPR107, FAM168B, ARHGAP42, RGS17, BRAF, ZC3H12C, MPRIP, LRRC47, SPRED1, RPL37, PKP4, SPTLC2, F2RL1, MAP3K8, CPEB2, STX6, LARP1B, UBAP2L, HNRNPDL, FUS, GLRX2, FDX1,
RNF123, CUL1, ZDHHC9, ZYG11A, LRPPRC, KDSR, NUP62, SEH1L, UFSP2, ZBTB34, EP300, HYCC2, PAK2, ZNF622, ZNF106, TMEM170A, ABCA1, LATS2, AGL, SGPP1, INPP5K, POGK, SLTM, SNX17, ASCC2,
ALDH1A3, YY1, FGFR1OP2, PRDM1, EXPH5, EAPP, INTU, PCGF2, ITPRIP, BDH1, ERBIN, ZNF865, MKLN1, TTLL4, OCIAD1, THAP1, ZNF398, TADA1, ANKRD10, THNSL1, BUD13, UBE2A, AIMP2, CNOT9, DEDD,
ZFAND4, AFTPH, TAF5L, DHX40, HECTD4, RNPS1, SYNM, ECHS1, ATF1, ZCCHC7, LMNB1, SETD2, TAB1, SLC9A7, EIF3M, SLC36A1, ARAP2, ATP5PB, RREB1, SLC35H1, DELE1, MKRN2, RBBP5, CMTM3, GIGYF2,
SZT2, EIF5, PLXNC1, MCM2, TCAF1, EIF3D, PRKACB, CNOT6L, CABLES1, IBTK, MCM4, RTN2, RBM5, RGL1, ONECUT2, GULP1, ANKRD9, RPF2, RASL11B, SFPQ, IRS1, TLR10, VASH2, SCYL2, ADORA2B,
SLC39A6, EPHB2, FOXJ2, BMI1, UBFD1, XIRP2, RUNX3, NDUFA6, HCFC2, TRAPPC8, ZNF445, ZNF267, FUBP1, KGD4, SAR1B, GMEB2, EPHB4, MEGF9, IFIT2, CEBPG, MYO10, APAF1, ANAPC11, ZNF671, PRKAA1,
STIM1, TULP4, STAT1, CPOX, BTF3, ANKRD40, CDS2, ARFIP1, ARHGAP12, TASOR2, DCUN1D1, IGF2R, SPEN, MSL1, UTP20, LTN1, MGAT2, PLK4, HEATR6, TIMM10, GDAP2, DUSP3, USP6NL, ARID2, RAB27A,
ACVR2B, MCM7, DHX36, VCAN, ZNF385A, ARMC1, SFRP1, SLC25A36, DENND4A, FLNC, SLC25A24, FZD3, ABI1, CYLD, TWF1, TEX261, BIRC2, EPHA7, FBXO31, B3GALNT2, NDC1, IPO9, ZBTB7A, ZFAND6, ATF7IP,
CIT, USP16, RNF19A, ACAP3, PRKX, FBXO45, CSF1, KRIT1, MDH2, ZBTB39, SMARCD1, KCTD20, VANGL1, ABHD17B, POM121, DST, UNG, SLC24A3, C5orf24, UBE2R2, TTPAL, RNF170, CAMKK2, REV1, BTF3L4,
PPAN-P2RY11, TRMU, HIVEP3, PTPRA, CXXC5, ACTR6, IL13RA1, BRPF3, PEX13, SNX24, VAMP3, WSB1, PHF23, PCBP2, RICTOR, ZW10, WDR3, ZNF24, ZNF654, SDC1, GDI1, HIVEP1, ENSG00000285382, RTCB, PDRG1,
CPS1, BRD10, TLR4, RCOR1, GOSR1, RAD54L2, SSR2, ZC3H13, BTRC, TNIP2, SAMD1, NAA15, RABIF, SHOC2, GSKIP, NMD3, PSPH, TFAP4, PTBP1, CNNM4, TES, DCAF1, EOGT, PEX5, TMOD3,
WASF2, ATP11B, TBCE, TIA1, TBX3, SLC25A44, BBIP1, PELI1, TANC1, GBF1, DENND6A, ATG3, CHIC1, PRDM4, RIT1, BCL10, ABTB1, WAC, GNPNAT1, INIP, EIF4G3, ADIPOR2, VIRMA, HASPIN, SMURF1
